Organism: Homo sapiens
Source: miEAA, NPInter mature

microRNAs (15):
- hsa-miR-708-3p
- hsa-miR-4279
- hsa-miR-28-3p
- hsa-miR-610
- hsa-miR-27b-3p
- hsa-miR-665
- hsa-miR-96-3p
- hsa-miR-548t-5p
- hsa-miR-182-3p
- hsa-miR-3139
- hsa-miR-3173-3p
- hsa-miR-548p
- hsa-miR-1248
- hsa-miR-342-3p
- hsa-miR-1271-5p

microRNA set: TNS3
